THAP2 (THAP domain containing 2)
Homo sapiens, ChEA3 tissue library, fibroblast

Content: genes co-expressed with the factor in samples of this tissue

Co-expressed genes (300):
RP11-88H1.1, RP11-144C15.2, SMIM43, RP11-741G21.1, AC079305.5, TXNP2, TRIM2, RP11-267N12.2, OR7E55P, KRT18P3, RRP9, KRT18P10, KRT18P37, RPL17P11, BTF3P8, ZNF32, FAIM, ALKBH3, CATSPER2, RPS23P9, CLPX, TXNL4B, GART, NBPF26, SLU7,
NRG3, ZDHHC21, APOBEC4, NEIL2, OR7E38P, GJD4, PHETA2, IFT43, GTF2IP7, RP11-546B8.3, COX6A1P3, RP1-91J24.1, DEFB122, IKBKE, ZNF502, KRT18P55, AC012501.3, COX6B1P4, CENPS-CORT, RP11-687F6.4, LRRC7, AK6, TMCO1, FAM153A, AC010412.1,
AC022405.1, RP11-422P24.9, UCHL5, RP11-536C10.12, IDE, PBOV1, PSMG1, RP11-270L13.1, CTC-498M16.3, RP11-388M20.7, AC016142.1, AC104981.1, AL133335.1, RP11-108M12.2, DPH7, HACD1, RP11-111F5.1, BUD31P1, RP13-582O9.6, RP13-619I2.2, RP11-204M4.1, LSM5, CMC1, QDPR, RBFA,
RPL21P65, NAPEPLD, AC004383.3, AC005336.5, MICU3, MYBPC3, AC087499.4, ERICH5, ALG2, RP11-67P15.1, DXO, AC007906.1, GOLT1B, NOP58, CCDC28A, MRPL1, EID2B, PDCD10, COMMD2, UFM1, TMEM167A, EID1, BZW1, TMEM208, PSMA2,
MRPL13, ZFAND6, UBE2D3, TTC32, NDUFV2P1, EDARADD, KGD4, VBP1, IER3IP1, FUCA2, CTD-2192J16.20, RP11-15J10.9, SNRPE, TMSB15B, MED4, ZNF354A, STMP1, RP5-882O7.1, DNAJB9, UBE2Q2, FLRT3, RPL34P34, AC020983.5, TOMM5, DCUN1D5,
RAB18, EIF4E, DPY30, STK17A, GCSAML, REEP5, RP11-46I8.1, WDR45, SELENOF, C12orf71, GNG11, OR7E66P, COX16, RAMAC, EIF4BP6, HNRNPH2, SF3B6, RRP36, RP11-36C20.1, BET1, RBIS, TPMT, YWHAEP7, BOLA2P1, SUMO1,
DNAAF2, H3-3B, RPL21P134, FARSB, MCU, UBLCP1, AP001052.1, VDAC2, HNRNPH1, TVP23C, PYURF, SERP1, TMED2, RWDD4, AC055733.1, MRPL19, ILDR1, ESRRB, EXOSC3, CAPZA2, PSMG4, CCDC90B, MATN3, PATE2, CTAGE15,
MOB4, NDUFB3, CISD1, RPL35AP26, CALM2, CCSER2, ARMC1, C1orf52, SRP9, KRT18P11, POLR2K, MYCBP, PPP2R5E, TAFA2, CWC27, RPS15AP24, CHMP1B, UNC50, TMBIM6, MRPS12, DERL2, RPS26P21, LLPH, RPA3, CD58,
TSC22D1, C15orf61, DPH3, AP000361.2, PMCHL1, AP5M1, PDCD5, PIGF, SNRPG, TES, SMIM15, ALG11, OR7E11P, VPS37A, ASF1A, YRDCP1, EEIG1, UQCRBP1, SPCS1, RAC1P5, GPN3, MRPS23, ARLN, TRAPPC6B, BCAS2,
ABT1, DIMT1, NDUFB6, ELF2, RP11-325E5.4, ZNF486, PLA2G2D, RP3-468K18.6, ZBED8L, CCL15, AASDHPPT, UBE2G1, CHURC1, DPH5, PFDN4, SS18L2, PEX2, ETAA1, SAP18, SELENOK, FKBP3, ANKDD1A, TFIP11, TRIM60P19, RP11-502F1.2,
SLTM, TIMMDC1, NDUFC2, RPL23AP24, SPCS2, SELENOT, AC007163.1, UMPS, CTD-2561J22.3, ALKBH4, UBE2V2, LRRC47, HAT1, NDUFAB1, JRKL, GEMIN2, CYCS, GET1, MROH7, TXNDC17, WNT10A, DNAJC19, SLC25A53, CISD2, FAM182B,
NDUFC1, EIF2B2, MTIF3, MTMR6, NDUFB5, MRPL50, LENG1, ACSM1, TXNDC9, GPR180, TXNL1, LRR1, PCMT1, NDE1P2, ZNG1E, PSMB2, COX20, AC027612.6, MAGOHB, MPLKIP, KATNBL1, MNAT1, PSMD14, TP53RK, NDUFAF4
